SCP2D1 (Homo sapiens): relations recorded in curated interaction databases

SCP2D1 interacts with EHD1 (BioGRID) [PMID 33961781]; EHD3 (BioGRID) [PMID 33961781].